# inappropriate behavior

Organism: Homo sapiens
Source: Harmonizome dataset HPO Gene-Disease Associations
Set type: phenotype
Association: gene-phenotype associations by mapping disease genes to disease phenotypes
Measurement: association by data aggregation

Genes (17):
- FMR1 (fragile X messenger ribonucleoprotein 1)
- ADSL (adenylosuccinate lyase)
- TYROBP (transmembrane immune signaling adaptor TYROBP)
- FTL (ferritin light chain)
- UBE3A (ubiquitin protein ligase E3A)
- DCTN1 (dynactin subunit 1)
- GRN (granulin precursor)
- TARDBP (TAR DNA binding protein)
- MAPT (microtubule associated protein tau)
- MECP2 (methyl-CpG binding protein 2)
- PSEN1 (presenilin 1)
- CDKL5 (cyclin dependent kinase like 5)
- ATRX (ATRX chromatin remodeler)
- SPAST (spastin)
- TREM2 (triggering receptor expressed on myeloid cells 2)
- VPS13A (vacuolar protein sorting 13 homolog A)
- CHMP2B (charged multivesicular body protein 2B)

Link: http://compbio.charite.de/hpoweb/showterm?id=HP:0000719
